# ATOH8 (atonal bHLH transcription factor 8)

Organism: Homo sapiens
Source: ChEA3 tissue library, ovary
Content: genes co-expressed with the factor in samples of this tissue

Co-expressed genes (300):
AC118758.1, NTRK1, PAX5, FAM151B, RP11-452D12.1, RP11-178L8.4, ZNF837, PAWRP1, TNRC18P3, AL590762.11, RYKP1, IGHV1OR21-1, OR2V2, OR7E108P, OR7E10P, NCF1, CH17-212P11.8, IGHVII-26-2, RHOXF1, RP11-372K20.1, ARAP3, CSNK1A1P1, RP11-759A9.2, RP11-812E19.12, AC004870.5,
SIDT1, ALOX15P2, HECTD3, RP11-127H13.1, ROGDI, PLEKHH3, ZNF648, USP17L23, HMGB3P30, STK32A, RP11-220H4.2, C22orf23, CCDC60, PTMAP1, ENHO, RTL8B, ZNF414, ANKLE1, RP11-16P20.2, KDM8, PRRT2, IGKV3OR2-268, CCDC120, OR52M2P, IGHV7-27,
ERG, NOP14, EEF1B2P5, CLCN4, BBS5, AC006539.3, GP2, AC254560.1, PHF23, PCDHGC4, ASPSCR1, RP1-317E23.6, GS1-259H13.7, CAPN15, ST8SIA3, SDHAP3, RP11-505K1.1, CH17-60O17.7, RPEP2, NCDN, CHAF1A, DUSP8P5, OR7G3, TPSAB1, DOK6,
FAXDC2, KCNMB1, AQP10, MS4A4E, AC079753.4, TMCC1, MCOLN1, PPARGC1B, FBXL14, FZR1, CAMK1G, PLD2, GPAA1P2, PIANP, AKR7L, ZGPAT, BEND5, RP11-164C12.1, TRADD, PEX14, AGAP14P, GPRIN2, LPAR5, CYP26B1, SCAP,
PROS2P, PCDHA11, CMB9-22P13.1, SLC25A44, ACAA1, MMP15, B9D2, NAA60, PPP6R1, NENFP2, RHBDL2, DHX30, GPER1, DEF8, SOST, EPN1, RP11-753B7.2, RP11-274M17.2, RPL26P19, RP11-1094M14.8, RP11-730A19.5, PLBD2, FAM186B, PREX1, VTA1P2,
RPL18AP2, KCNC1, LLGL1, ORMDL3, MIDN, KATNB1, MAPK8IP2, NMUR1, RAP1BP2, RBP5, FAM163A, MAFIP, GS1-21A4.2, AP000705.6, MAP3K11, DLGAP4, UNKL, PRAMENP, EMC7, IGKV2OR22-4, ALG1L2, RBM8B, TNRC18, WDR24, TRIM61,
CLDN5, ISL1, SHH, E2F1, TNS2, MARK2, ALX4, SMAD7, CACNG2, AKR1C4, MICAL3, GGT5, CTIF, TRGV9, TMIE, PIRT, ADAMTS10, TSPY5P, LPO, POLR2J4, FAM234A, EXOC3L1, RP11-402P6.9, FOXO3B, NOS2,
CTDSP1, KLK2, BRINP1, H2BC16P, IKBKG, AMPD2, SMARCC2, IGFBP4, NEU2, HAGH, TMEM259, RP11-528A10.1, BEST4, ZBTB7B, KLF2P4, CD248, DTX1, YJU2, CH17-125A10.1, RP11-640N20.6, AC255361.1, RP11-261C10.7, LMAN1L, RP11-96L14.8, DCST2,
AC017104.4, RP11-475I24.7, CHRNA3, FAM151A, SLC25A1P3, RP11-349A22.2, RP11-474N8.9, NME3, MTCYBP11, CPPED1, DNM1P30, RP4-614C10.5, RP1-20N18.4, TMEM74B, RP11-1166P10.6, OR11Q1P, WDR87, ABC7-481722F1.1, HOXC4, IPPKP1, ACAP3, SPMIP9, RP11-497J7.2, LTO1, DAGLA,
TRAF3, RP11-74E24.2, ABCD1P4, HES2, AC064836.3, INKA2, OR4K3, CEACAMP11, CCDC34, GS1-388B5.4, RP11-545A16.3, MTCO1P54, TPT1P12, OR8A2P, RPS4XP4, PES1P1, BRD9, APOC4, RABEPKP1, AP003068.18, PSMC1P6, DOCK8-AS1, RP11-30M20.1, ARL2BPP3, TRIM41,
IGLC6, NHERF2, RP11-529H20.3, LTB4R2, RP11-440I14.4, AC079781.8, RBPMS2P1, FHAD1, DUX4L34, TBP, PLA2G4B, PRKACA, NR3C2, OR5L1, AC005477.1, ACACB, RP11-815I22.1, RP11-12M9.3, AC083875.2, RP11-404G16.2, IGSF21, MUC20, KRT19P3, OR6N1, DHX38,
GOT2P3, KCNK16, NLK, OPN1MW, ANKRD54P1, OAF, MINK1, ZNF775, AC125238.3, ASS1P4, PEAR1, RXRA, PPP1R26P4, ZFPM1, IGKV3-7, IGHV1-2, ARID5A, EIF2B5, APLN, ZBTB45P1, VASN, TSGA10IP, HSPB9, FBXO46, FEZ1
